Organism: Rattus norvegicus
Source: miEAA, GO Annotations indirect mature

microRNAs (50):
- rno-let-7a-5p
- rno-miR-1-3p
- rno-miR-101a-3p
- rno-miR-103-3p
- rno-miR-107-3p
- rno-miR-124-3p
- rno-miR-132-3p
- rno-miR-133a-3p
- rno-miR-133a-5p
- rno-miR-133b-3p
- rno-miR-135a-5p
- rno-miR-141-3p
- rno-miR-145-5p
- rno-miR-146a-5p
- rno-miR-146b-5p
- rno-miR-17-5p
- rno-miR-181a-5p
- rno-miR-182
- rno-miR-18a-5p
- rno-miR-190a-5p
- rno-miR-192-5p
- rno-miR-19b-3p
- rno-miR-200a-3p
- rno-miR-200b-3p
- rno-miR-200c-3p
- rno-miR-203a-3p
- rno-miR-206-3p
- rno-miR-208b-3p
- rno-miR-21-5p
- rno-miR-212-3p
- rno-miR-215
- rno-miR-23b-5p
- rno-miR-290
- rno-miR-29a-3p
- rno-miR-30a-5p
- rno-miR-30b-5p
- rno-miR-30c-5p
- rno-miR-31a-5p
- rno-miR-338-3p
- rno-miR-34a-5p
- rno-miR-363-3p
- rno-miR-383-5p
- rno-miR-429
- rno-miR-433-3p
- rno-miR-7a-5p
- rno-miR-7b
- rno-miR-93-5p
- rno-miR-96-5p
- rno-miR-98-5p
- rno-miR-9a-5p

microRNA set: DNA-binding transcription factor activity, RNA polymerase II-specific (GO:0000981)
